ZNF326 shRNA
Homo sapiens, Enrichr library Enrichr Users Contributed Lists 2020

Set type: gene lists contributed by users
Resource: https://maayanlab.cloud/Enrichr

Genes (202):
ABAT ABTB2 ADAM19 ADAM8 ADAMTS10 ADAMTS15 AHNAK2 ALCAM ALOX5 ALPG ALPI ALPP AMH ANO1 ARL15 ARSI ASIC3 BAHCC1 BASP1 BCAT1 BDP1 BMF BMP2 BMPR1B BNC1
C1S CAMP CCDC80 CDK14 CHML CHST11 CLCA2 CLMP CLPSL2 CNKSR2 COBL COL12A1 COL16A1 COL1A1 COL4A6 COL5A1 COL6A1 COL7A1 CREB5 CREBBP CSF1R CSRNP1 CSRP2 CYP1A1 DAPL1
DENND2C DIRAS1 DISP2 DKK1 DOK3 DPYSL3 DZIP1L EDN1 EDN2 ELN EML1 ENGASE FAP FBN1 FERMT1 FHOD3 FNDC4 FRMD5 FSTL3 FZD2 GABRE GALNT16 GAS6 GLIPR1 GOLGA7B
GRIN2D HACD1 HEG1 HOMER1 HS6ST2 HTR7 IL6 IL6R INA ITGBL1 KANK4 KIAA1549 KLF6 KMT2D KRT17 KRT6A KRT6B KRT6C L1CAM LFNG LGALS7 LGALS7B LIF LIMS2 LTBP2
LTF MAL MALAT1 MAMDC4 MLXIP MMP2 MNMIP1 MRC2 MSC MTCL1 MUC4 MYLK NCOR2 NEAT1 NEXN NFKBIZ NOS1AP NPBWR1 NPTXR NREP OLFML3 PABPC1L PAPLN PAPPA PCDHB14
PCP4L1 PDK4 PDZD2 PGM2L1 PHLDB1 PLAGL1 PMEPA1 PRKAR2A PTGER4 PTHLH PTPRE QRFP RAB6B RAD54L2 RAI1 RAMP1 RASSF8 REL RNF223 RRAD RUNX3 SERPINB7 SERPINE1 SIX2 SKIL
SLC22A3 SLC25A34 SLC34A2 SLC4A3 SLC6A16 SLC6A17 SLC6A6 SLCO2A1 SLITRK6 SMG1 SOX4 SPOCD1 SPOCK1 SPON2 SPRR2A SPRR2B SPRR2D SPRR2E SPRR2F SPRR2G STRIP2 SYCE3 TET3 TFCP2L1 TGFBR1
THBS1 TLN2 TMEM190 TNNI2 TP63 TRAM2 TRIO UNC13D VASN VGLL3 VSTM2L WDR81 WNT5A XAF1 XDH ZFHX3 ZNF117 ZNF469 ZNF490 ZNF595 ZNF708 ZNF716 ZNF718 ZNF726 ZNF728
ZNF732 ZNF90
